Organism: Macaca mulatta
Source: Gene Ontology annotations
Aspect: biological process
Evidence codes: IBA biological aspect of ancestor; IEA electronic annotation

Genes annotated directly (3):
- CAVIN1 (caveolae associated protein 1): involved in, IBA; IEA
- POLR1H (RNA polymerase I subunit H): involved in, IBA
- TTF1: involved in, IBA

GO term: termination of RNA polymerase I transcription
A transcription termination process that completes the production of a ribosomal RNA transcript. RNAP I termination requires binding of a terminator protein to specific sequences downstream of the transcription unit.
Identifier: GO:0006363
Synonyms: RNA polymerase I transcription termination; transcription termination from Pol I promoter; transcription termination from RNA polymerase I promoter
Parent terms: is a DNA-templated transcription termination; part of transcription by RNA polymerase I
